Phenotype: Unilateral alveolar cleft of maxilla
Species: Homo sapiens
Database: Human Phenotype Ontology gene annotations
Description: One sided alveolar cleft of the maxilla.
Identifier: HP:0410033
Parent terms: is a Cleft maxillary alveolar ridge

Genes with this phenotype in their diseases (1):
- NEK1 (NIMA related kinase 1): Orofaciodigital syndrome type 2 (ORPHA:2751, occasional)
